NUP188
Homo sapiens, Harmonizome dataset Pathway Commons Protein-Protein Interactions

nucleoporin 188kDa. The nuclear pore complex (NPC) is found on the nuclear envelope and forms a gateway that regulates the flow of proteins and RNAs between the cytoplasm and nucleoplasm. The NPC is comprised of approximately 30 distinct proteins collectively known as nucleoporins. Nucleoporins are pore-complex-specific glycoproteins which often have cytoplasmically oriented O-linked N-acetylglucosamine residues and numerous repeats of the pentapeptide sequence XFXFG. However, the nucleoporin protein encoded by this gene does not contain the typical FG repeat sequences found in most vertebrate nucleoporins. This nucleoporin is thought to form part of the scaffold for the central channel of the nuclear pore. [provided by RefSeq, Jan 2013] (NCBI Entrez Gene Database, 23511)

Link: http://www.ncbi.nlm.nih.gov/gene/23511
Set type: interacting protein
Association: protein-protein associations from low-throughput or high-throughput protein-protein interaction data
Measurement: association by data aggregation

Genes (904):
RPS26, EEF2, DHX16, H1-5, SPTBN1, GFM2, MRPL15, NUP35, ATE1, RPL38, ARMC8, NUFIP2, PSMB4, UBE2N, YME1L1, COPS6, RANBP2, PSME3IP1, CLTC, SYK, CPSF2, LARP1, VDAC1, RAC2, EPS15L1,
ENO3, DNAJC7, LARS1, NAT10, RAE1, GRB2, KIDINS220, PSMA2, NUP93, YTHDF2, CAB39, ATP5PO, H2BC11, CCT4, SGPL1, PSMA6, SDCBP, AGFG1, RPL3, TNPO1, DIAPH1, DNAJA1, MARS1, TPR, DDX20,
CDIPT, MYO18A, PPIA, YWHAZ, PSMB3, CEP290, ALDOA, EIF3D, PPP3R1, SART1, DYNC1H1, MYCBP2, CWC15, TCOF1, SNRPB, CLNS1A, ALB, XPO5, DNM2, CHM, TPI1, AARS1, LRPPRC, ACAT1, LARP7,
HSPB1, DHX38, PSMB7, RPL26, ATG7, WDR24, HOXC9, PGK1, LOX, PKM, EED, HP1BP3, SDHA, BLVRB, RPL23A, YWHAB, MYH9, PLS3, PEA15, NUP42, ITSN2, CSNK2B, SRSF1, THOC2, ELAVL1,
SRSF2, STIP1, EIF4G1, AFDN, SLC25A5, DHX15, UBR4, TCP1, AP2B1, CNN3, CKM, HBA2, SNRPA1, NRDC, SPATA24, KRT9, RSL1D1, RPS3A, TCERG1, ACP1, CCT2, H2BC13, RACK1, VCL, MRPS23,
LPCAT1, AHCTF1, ARAF, HAT1, DBN1, VIM, HSPA4L, POLA1, ERLIN1, ATXN2L, SNRPD3, FUBP3, MBNL1, UCHL1, YWHAG, FARSB, TALDO1, DDX17, SNU13, DNAJC9, SNRNP70, AP2M1, DSP, PRDX3, EIF5A,
PSMA4, DDX19B, RNH1, WDR75, RAB35, SNRPD2, YTHDF1, UBR5, PSMB5, RAC1, NUP88, HSP90B1, ARPC4, MSN, RAB14, ATP1A1, UBE3B, PRMT1, U2AF1, PRDX1, TBC1D4, SNUPN, DHX40, TAGLN2, IQGAP1,
HSD17B10, DDOST, GTF2B, CCNB1, RNPS1, GNL2, KHSRP, RPL32, CIRBP, RARS1, PAICS, YES1, NONO, XRCC6, HNRNPC, RPL13A, SPTAN1, FLNA, RPS9, NEK9, STRAP, GDI1, ACO2, SARS1, PTP4A3,
ERCC4, ANXA1, PPP2R1A, CKMT1A, CYCS, GSTM1, GCKR, KRT6A, RPL7, ACTN4, PYCR1, NOL6, RPSA, TRABD, UBE2O, KPNA2, EIF4E, STON2, ATP5F1B, PCP4, ITGA11, MRPL43, SF1, TUBA1B, PDCD6,
FLNB, MDM2, ALYREF, DAZAP1, MCM2, MEPCE, DHX30, IMMT, CHD4, PRPF3, KRT8, SMN2, PRIM2, QKI, SLX4IP, CACYBP, SVOPL, SEPTIN11, EIF6, DDX1, SMARCA5, RRBP1, PAFAH1B3, SRI, THBS1,
TIA1, GP1BB, GLRX3, NUP85, ZNF282, ECT2, MUS81, HSPA6, MSH3, HNRNPH1, AKAP8, NEFM, PEX5, HNRNPA2B1, RPL28, MAPK1, SRRM1, SKP1, UBE2V1, FUS, WDR26, DPYSL2, CALU, TEX10, ECH1,
IST1, BPNT1, UBE2NL, MRPS11, EEF1E1, GSTK1, CALCOCO2, GEMIN5, IARS1, EIF3A, CAPZB, MRPL16, DYNLL1, MRPS31, AHCYL2, PABPC1, TTC9C, NSUN2, RPL18A, PABPC4, VARS1, RPS10, ASNS, PES1, CAPZA1,
TMPO, QDPR, ANP32B, NOP56, PCM1, SNRNP200, GNPAT, CAD, KRI1, TRAPPC3, RPS2, RPS7, MATR3, LRRC59, SND1, CCT5, HNRNPU, SRP9, NAA15, MSH2, VTA1, RPL27A, RPS24, IGF2BP2, INPPL1,
TUBB4B, AASDHPPT, PFDN2, CS, MDH2, UBA5, SRSF4, LSM3, CCT3, PPP1CC, ATP5F1C, EPRS1, TP53, TJP1, MYL6, KIF2C, IQGAP3, SH3BGRL2, EIF4G2, MSI2, ERCC1, NUP210, SCAP, TUFM, PRRC2C,
PSMA3, PPIL1, SMU1, HSPA1B, PHF5A, PSMD9, CILK1, RPS27, RPS15A, HIRIP3, SFXN2, PIK3R2, ARAP1, NCBP2, CORO1C, SDE2, LDHB, TUBA4A, FBXO2, SRSF7, CAPNS1, HBG1, GNB1, PRDX2, HNRNPF,
HNRNPAB, TFRC, RPS25, YWHAE, PGAM1, SRP14, HMGB1, ASPH, VAPA, STMN1, MACF1, HNRNPH3, KPNA4, H1-4, NEK6, FTO, MRPL41, MAP1B, DIMT1, PTBP1, RAD54L2, FAR1, RPL17, PARP1, UIMC1,
HADHB, UBC, FSCN1, GCK, HRNR, DRG1, DDX6, PABIR2, GNAI1, EIF3K, UBAP2L, NAPA, GMPS, DARS1, IPO5, VCAM1, CKB, SYN2, GTPBP4, TOMM34, KPNA5, HSP90AA1, EIF2S1, PFKP, RPL6,
ASCC3, DDX39B, EPS15, TUBA1A, PSME3, BOLA2, TBC1D15, YARS1, CHCHD3, ITGB1, UBL5, PSMA1, KRT19, NQO1, RUVBL2, GEMIN6, ILF2, CCT8, SLIRP, UFD1, KRT1, ILF3, H1-10, MICU1, ATP6V1G2,
TECR, NTPCR, SEC16A, NEK7, ARPC3, SDHB, DSG1, RAN, PSMD12, TRIM28, MYC, GNAI3, AP2A1, GID8, EIF4A1, EXOC4, RANBP1, SNRPG, EBNA1BP2, RPL31, CPLX1, TERF2IP, DTD1, MCM7, PPIH,
CHMP2A, PSMA7, RPL11, GPHN, DMWD, RPL24, GANAB, ARCN1, AGO2, RPL21, PSMB6, SSRP1, EEF1B2, RPS6, POLR3A, SFPQ, PLEC, NOP58, FLG2, SNRPE, DDX3X, MCM6, U2AF2, RPL18, LYPLA2,
RPL10, HSPA5, DDX21, CPSF3, PHB2, MAGOH, CDKN2A, POLR2G, IGF2BP1, PCP4L1, RPL13, H3-4, PHAX, ESYT1, NUP205, ATP5ME, RPL22, GEMIN7, EXOC1, CSE1L, PCBP2, TERF2, SLC25A3, POM121, PSMB2,
PYCR2, HSPE1, CNTNAP2, MTREX, PARK7, HBG2, LONP1, PRKDC, NUP160, RPL8, SF3A3, TTLL12, EIF4A3, RPL14, RPLP0, ACTR2, RPL23, ACTB, FKBP4, XPO1, HSP90AB1, NUP214, ZYX, PTPN11, TRAP1,
SCRIB, RPS16, POLR3B, NUP62, EMD, CDK1, RPS21, LMNA, ALDH18A1, NUP50, CCAR1, PSMD2, LGALS1, PSMD1, FLNC, SRM, SRSF9, RPS3, ENO1, MAPRE1, PPP2CA, ANXA2, MRPL9, ACTR3, MYL12B,
HNRNPR, VAMP2, CDC40, YBX1, SNAP29, SEPTIN7, DCD, STOM, MCM3, NUDC, FBL, CRKL, FLOT1, SNX3, RAP1B, ANKAR, CBL, HNRNPA0, EME1, GCN1, GPC4, DDX24, FASN, MACROH2A1, VASP,
SSR4, HBE1, IQCB1, BYSL, SLC2A1, PHGDH, KPNB1, PRPF31, UBE2K, HIPK4, HNRNPA1, STXBP1, RPS19, MIOS, VCP, SRSF6, RAP2B, MPST, TUBB, PNMA2, RPAP2, XRCC5, RPS18, TK1, VPS35,
PDCD10, FUBP1, PSMB1, EIF3B, HNRNPL, SNRPF, PSMA5, PPA1, QARS, ATP5F1A, DNM1, DDX42, PICALM, CSNK1A1, NDUFA2, RALY, HNRNPM, DEPDC7, EEF1A1, PPP2CB, PPP2R2C, STAT5B, HSPA9, RPL4, PHB1,
SLX1B, PPP1CA, SAR1B, RAB1A, PDHA1, GRB10, SMARCA4, TOP2A, PRPF8, RPL12, PRMT5, PAFAH1B1, NPM1, CPSF1, MRPL19, CSNK1A1L, SF3A1, OXCT1, RPL15, COPS8, TARDBP, GOLGA7, HNRNPD, GEMIN4, TUBA1C,
AKAP11, PNP, ADAMTSL4, ERC2, ZNF281, EIF3I, WDR59, CAPRIN1, FERMT3, XPOT, RPL19, RAB10, SERPINH1, MYL4, NDUFS4, RNF138, HMGA1, CCNB2, EEF1D, MCM5, DECR1, TUBB6, CCT7, RPS28, NUP43,
KRT18, HNRNPK, PCBP1, CNBP, CRISPLD2, UPF3B, SEH1L, CD2AP, GEMIN2, USP10, PRIM1, ITGA4, TSPYL1, MRPS16, RBMX, RAVER1, NUDT3, RBM14, H2AC19, IPO8, SLX4, UPF1, NUDT21, FYCO1, HIP1R,
TUBA4B, TMA16, HADHA, TLN1, CTTN, HSPA8, AFG3L2, CTSB, CHMP4B, GFM1, RPN1, GYS1, CCT6A, RPL35, CHEK1, MRPL58, PRKD2, MDH1, MTHFD1, MAP4, HIP1, AKR7A2, DDX5, EFTUD2, ANKRD17,
DCAF10, RAB3C, CSNK2A1, SEC24C, TARS1, POLA2, BUB3, AIMP2, MRPL44, PI4KA, NAP1L1, HK2, NDUFS3, PGAM5, NOP53, PTPN23, NUP133, SMCHD1, SIRT7, KRT16, RPL5, SRSF5, LDHAL6A, RCC1, CALB1,
EIF3E, PPM1G, SNRPD1, RPS8, SRSF11, LBR, TRIM21, HSPD1, PSMD3, WDR36, POLR3H, G3BP1, LPCAT2, ARF1, RANGAP1, AP2S1, IGHG1, HOXB9, UTP18, NUP98, PIN1, RPL30, TIAL1, PRKD3, RPS20,
SF3A2, UCK2, DRC4, RPL36, OGT, EIF3C, TUBB2A, NCBP1, PGD, PUM1, RPS14, GAPDH, ACTC1, PDCD6IP, TJP2, MYO1C, C11orf58, TOP1, NUP155, DDAH1, SLBP, RFC4, EPB41L3, TWF2, KPNA3,
ETF1, PCMT1, MEMO1, MRPL45, MCM4, RBM8A, CLTA, MYH10, KPNA1, LMNB1, PPID, NUP107, RPS4X, TUBB3, NDUFS1, IFRD2, ATAD3A, COPA, CAPN1, HCFC1, VDAC2, EPN1, SUMO1, SEC31A, RPS11,
CPSF7, SART3, RAB5C, MSR1, PPP2R2D, KRT10, SEC61B, RCN2, PFKL, PDCD2L, PLK1, RPS5, EIF3L, UBE2M, ARF5, POLR3E, FAF1, RBBP4, RBM3, SQOR, GUK1, GPN3, FH, HNRNPA3, RPS13,
TYMS, SYNCRIP, ANGPT2, MAGED4, ALKBH2, GDI2, LTN1, CBX3, HNRNPDL, MRPS21, AGGF1, ABCE1, CLIC1, SRSF3, GSTP1, NXF1, ACSL3, SLC5A3, CALM1, PSMD11, RBM4, RPL10A, TUBB8, RPL7A, MAG,
PEBP1, GPATCH4, LRRC1, DNMT1
